hsa-miR-499-5p
Homo sapiens, Harmonizome dataset TargetScan Predicted Nonconserved microRNA Targets

Link: http://www.targetscan.org/cgi-bin/targetscan/vert_70/targetscan.cgi?mirg=hsa-miR-499-5p
Set type: microRNA
Association: target gene-microRNA associations predicted using nonconserved miRNA seed sequences
Measurement: association by computational motif search

Genes (309):
SPRED1, STOM, ZUP1, USP45, CENPF, LAMP3, LIPA, ST8SIA4, INPP5E, MARS2, UQCC6, PCDHB11, LGMN, PNISR, TMEM100, ARSJ, ZNF136, GLIPR1L1, SCN7A, ZNF705A, RB1, GDF9, GDAP2, MIPOL1, TVP23C,
HEATR5B, EPM2AIP1, SEC11A, RGS21, PCDHB13, IRGC, TWF1, ZC3H12B, RRM2, SLC9C1, KIDINS220, NOL9, CRYZL1, RIPOR3, IL2RB, CFAP97, TVP23B, SURF6, CD38, ARMC2, SLC38A9, DGKE, MTERF1, ZNF540, NDUFA5,
ZDHHC12, HECTD1, TGFA, SEH1L, IL23A, CMKLR2, VAMP4, FBXO34, NR3C1, GRPR, H3C2, PHLPP2, TRIP11, PRPSAP1, RMDN3, TMEM14A, PLRG1, CRK, HEPACAM2, CNEP1R1, FLRT2, IKBIP, MAGEB1, DNAJC25, DUSP11,
VEZT, BEST3, MTX2, CDH19, TIPE3, ARSD, KCNH8, SELENOS, THBS2, AKAP10, DZIP1, MIER1, RLIG1, ZEB1, ZNF19, AGR3, VMA21, EFCAB5, CHRDL1, CYSLTR2, MYEF2, TMC5, WDR3, RAB18, TRUB1,
GAS1, ADPRH, LBR, ATP5MGL, SMCO1, SLC33A1, AVPR1A, WNT16, RAB23, ZNF10, ZNF324, TMEM26, MAP3K15, GATA3, GAB3, TRIM59, CENPS, ZNF85, SMC6, GART, ZNF117, CDCA7, SIAH3, VPS36, SNRNP200,
BCDIN3D, OMG, LEMD3, CYP3A4, LIMA1, GPSM2, RCAN3, KCNA4, MRAS, PRKCE, ZNF716, ILF3, SLC5A12, RESF1, TMOD3, SHISA9, PPP2CA, TRPA1, HRH4, GLT6D1, SH2D1A, RAB38, SLC22A8, PSMD10, AKR1D1,
SLC46A1, IMPG2, PDCD2, FKBP4, SRSF4, CYP4F3, USP3, PRR18, RPL36A, RALYL, EML4, GPR180, RCOR3, CCDC47, C1orf52, SNX9, FBXO5, UBE2W, ERLIN1, UBR2, NPC1L1, NEUROD4, TRIM52, H6PD, SLC39A10,
MAP1B, SLC39A12, IDI1, ERG, TIMD4, PRDM5, GPNMB, TMTC4, C17orf75, H2AC7, PIGV, HNRNPH3, ERCC4, MPPED2, ADAM9, GSTZ1, DAPK2, GTPBP4, PEG3, CXCL11, DSG2, PKHD1L1, LPXN, HDAC9, CCL25,
SOCS6, MAN2A2, VMA22, FAM20B, PPIL4, BBS5, DNAJC18, TIMM50, AZI2, FAN1, GDAP1, NKRF, ATXN3, AMTN, ODR4, PABIR1, TMT1A, ACTR2, CLEC1A, CD69, FAM204A, AHCTF1, DYNLT5, ST7, NCBP2,
C10orf88, ADAT2, FAABTP, CLK4, CNOT7, ABCG2, ZNF721, TMEM38B, ZSWIM7, REM2, ENPP4, SLFN11, TUT7, PBRM1, UBE2NL, IKBKB, RBPJ, CDK19, TCHP, CNST, TSPAN6, FSHB, TDP1, CAGE1, ADAM10,
PROK2, KLHL8, UBE2E1, RAD51, SMARCD2, ZNF181, FLT3, ADK, DRAM2, MAP3K8, TNFSF10, AKAP19, RNF138, NPL, DDX1, CHL1, MTURN, PRKAA1, PPFIA2, ZC3H12D, PDP2, ZNF695, FZD6, CD28, NEBL,
LRPPRC, TPD52L3, LNPK, TENM3, TMPO, CDC6, SCN3B, CHRFAM7A, CPA6, SKP1, UBXN8, CXCL10, NHLRC3, RDH14, TMEM268, MAMDC2, ASPH, CCT5, HECTD2, NT5C1B-RDH14, GREB1, ZNF26, MYLK, ZNF438, POLR3F,
ZNF573, DCP2, TLL1, CCDC68, ZNF280C, FNTA, MTO1, COLGALT2, MEGF11
